Mucosal-associated invariant T cell, Liver, Hepatocellular Cancer
Homo sapiens, CellMarker 2.0

Cell Ontology: CL:0000940
Papers: Landscape of Infiltrating T Cells in Liver Cancer Revealed by Single-Cell Sequencing. Cell 2017 (PMID 28622514)
Tissue: Liver
Condition: Hepatocellular Cancer

Marker genes (70):
- ADAM12 (ADAM metallopeptidase domain 12): single-cell sequencing (PMID 28622514)
- APOL3 (apolipoprotein L3): single-cell sequencing (PMID 28622514)
- B3GALT2 (beta-1,3-galactosyltransferase 2): single-cell sequencing (PMID 28622514)
- CCR1 (C-C motif chemokine receptor 1): single-cell sequencing (PMID 28622514)
- CCR2 (C-C motif chemokine receptor 2): single-cell sequencing (PMID 28622514)
- CCR6 (C-C motif chemokine receptor 6): single-cell sequencing (PMID 28622514)
- CD160 (CD160 molecule): single-cell sequencing (PMID 28622514)
- CD40LG (CD40 ligand): single-cell sequencing (PMID 28622514)
- CEBPD (CCAAT enhancer binding protein delta): single-cell sequencing (PMID 28622514)
- CERK (ceramide kinase): single-cell sequencing (PMID 28622514)
- COLQ (collagen like tail subunit of asymmetric acetylcholinesterase): single-cell sequencing (PMID 28622514)
- CTSH (cathepsin H): single-cell sequencing (PMID 28622514)
- DKK3 (dickkopf Wnt signaling pathway inhibitor 3): single-cell sequencing (PMID 28622514)
- DPP4 (dipeptidyl peptidase 4): single-cell sequencing (PMID 28622514)
- DUSP1 (dual specificity phosphatase 1): single-cell sequencing (PMID 28622514)
- EDEM2 (ER degradation enhancing alpha-mannosidase like protein 2): single-cell sequencing (PMID 28622514)
- ERN1 (endoplasmic reticulum to nucleus signaling 1): single-cell sequencing (PMID 28622514)
- FKBP11 (FKBP prolyl isomerase 11): single-cell sequencing (PMID 28622514)
- FLT4 (fms related receptor tyrosine kinase 4): single-cell sequencing (PMID 28622514)
- GALC (galactosylceramidase): single-cell sequencing (PMID 28622514)
- GPR171 (G protein-coupled receptor 171): single-cell sequencing (PMID 28622514)
- GPR65 (G protein-coupled receptor 65): single-cell sequencing (PMID 28622514)
- GYG1 (glycogenin 1): single-cell sequencing (PMID 28622514)
- HACL1 (2-hydroxyacyl-CoA lyase 1): single-cell sequencing (PMID 28622514)
- HPGD (15-hydroxyprostaglandin dehydrogenase): single-cell sequencing (PMID 28622514)
- IFNGR1 (interferon gamma receptor 1): single-cell sequencing (PMID 28622514)
- IKZF2 (IKAROS family zinc finger 2): single-cell sequencing (PMID 28622514)
- IL12RB2 (interleukin 12 receptor subunit beta 2): single-cell sequencing (PMID 28622514)
- IL18R1 (interleukin 18 receptor 1): single-cell sequencing (PMID 28622514)
- IL18RAP (interleukin 18 receptor accessory protein): single-cell sequencing (PMID 28622514)
- IL23R (interleukin 23 receptor): single-cell sequencing (PMID 28622514)
- IL4I1 (interleukin 4 induced 1): single-cell sequencing (PMID 28622514)
- JAML (junction adhesion molecule like): single-cell sequencing (PMID 28622514)
- KLRB1 (killer cell lectin like receptor B1): single-cell sequencing (PMID 28622514)
- LOC643733: single-cell sequencing (PMID 28622514)
- LST1 (leukocyte specific transcript 1): single-cell sequencing (PMID 28622514)
- LTK (leukocyte receptor tyrosine kinase): single-cell sequencing (PMID 28622514)
- MBOAT1 (membrane bound glycerophospholipid O-acyltransferase 1): single-cell sequencing (PMID 28622514)
- ME1 (malic enzyme 1): single-cell sequencing (PMID 28622514)
- MKNK1 (MAPK interacting serine/threonine kinase 1): single-cell sequencing (PMID 28622514)
- NCR3 (natural cytotoxicity triggering receptor 3): single-cell sequencing (PMID 28622514)
- NFKBIA (NFKB inhibitor alpha): single-cell sequencing (PMID 28622514)
- NR1D1 (nuclear receptor subfamily 1 group D member 1): single-cell sequencing (PMID 28622514)
- NRIP1 (nuclear receptor interacting protein 1): single-cell sequencing (PMID 28622514)
- ODF2L (outer dense fiber of sperm tails 2 like): single-cell sequencing (PMID 28622514)
- P2RY14 (purinergic receptor P2Y14): single-cell sequencing (PMID 28622514)
- PBXIP1 (PBX homeobox interacting protein 1): single-cell sequencing (PMID 28622514)
- PDK3 (pyruvate dehydrogenase kinase 3): single-cell sequencing (PMID 28622514)
- PHACTR2 (phosphatase and actin regulator 2): single-cell sequencing (PMID 28622514)
- PNP (purine nucleoside phosphorylase): single-cell sequencing (PMID 28622514)
- PRNP (prion protein (Kanno blood group)): single-cell sequencing (PMID 28622514)
- RORA (RAR related orphan receptor A): single-cell sequencing (PMID 28622514)
- RORC (RAR related orphan receptor C): single-cell sequencing (PMID 28622514)
- RUNX2 (RUNX family transcription factor 2): single-cell sequencing (PMID 28622514)
- SESN1 (sestrin 1): single-cell sequencing (PMID 28622514)
- SLAMF1 (signaling lymphocytic activation molecule family member 1): single-cell sequencing (PMID 28622514)
- SLC4A10 (solute carrier family 4 member 10): single-cell sequencing (PMID 28622514)
- SPOCK2 (SPARC (osteonectin), cwcv and kazal like domains proteoglycan 2): single-cell sequencing (PMID 28622514)
- STN1 (STN1 subunit of CST complex): reported as OBFC1; single-cell sequencing (PMID 28622514)
- SYTL2 (synaptotagmin like 2): single-cell sequencing (PMID 28622514)
- TBC1D31 (TBC1 domain family member 31): single-cell sequencing (PMID 28622514)
- TC2N (tandem C2 domains, nuclear): single-cell sequencing (PMID 28622514)
- TLE1 (TLE family member 1, transcriptional corepressor): single-cell sequencing (PMID 28622514)
- TMEM71 (transmembrane protein 71): single-cell sequencing (PMID 28622514)
- TMIGD2 (transmembrane and immunoglobulin domain containing 2): single-cell sequencing (PMID 28622514)
- TNF (tumor necrosis factor): single-cell sequencing (PMID 28622514)
- TRAT1 (T cell receptor associated transmembrane adaptor 1): single-cell sequencing (PMID 28622514)
- TSPAN15 (tetraspanin 15): single-cell sequencing (PMID 28622514)
- TTC39C (tetratricopeptide repeat domain 39C): single-cell sequencing (PMID 28622514)
- ZBTB16 (zinc finger and BTB domain containing 16): single-cell sequencing (PMID 28622514)
